Organism: Rattus norvegicus
Source: Rat Genome Database disease ontology annotations
Evidence codes: ISO sequence orthology

Genes annotated directly (1):
- Lmod2 (leiomodin 2): ISO from OMIM; ISO from ClinVar PMID:25741868

Disease: dilated cardiomyopathy 2G
A dilated cardiomyopathy that is characterized by early-onset severe dilated cardiomyopathy that progresses rapidly to heart failure in the neonatal period without evidence of intervening hypertrophy and that has material basis in homozygous or compound heterozygous mutation in the LMOD2 gene on chromosome 7q31.
Identifier: DOID:0081163
Synonyms: CMD2G; LMOD2-RELATED CONDITION
Parent terms: is a autosomal recessive disease; is a dilated cardiomyopathy
